Disease: Language Development Disorders
Species: Homo sapiens
Database: DisGeNET, curated associations
UMLS: C0023014
Class: Mental or Behavioral Dysfunction

Associated genes (11):
- NRXN1 (neurexin 1): score 0.31; CTD; 1 papers
- SETBP1 (SET binding protein 1): score 0.31; CTD; 1 papers
- CNTNAP2 (contactin associated protein 2): score 0.31; CTD; 3 papers
- DPYD (dihydropyrimidine dehydrogenase): score 0.30; CTD; 1 papers
- ERF (ETS2 repressor factor): score 0.30; CTD; 1 papers
- GRIN2A (glutamate ionotropic receptor NMDA type subunit 2A): score 0.30; CTD; 1 papers
- KCNA2 (potassium voltage-gated channel subfamily A member 2): score 0.30; CTD; 1 papers
- PTEN (phosphatase and tensin homolog): score 0.30; CTD; 1 papers
- BCL11A (BCL11 transcription factor A): score 0.30; CTD; 1 papers
- SHANK3 (SH3 and multiple ankyrin repeat domains 3): score 0.30; CTD; 2 papers
- FOXP2 (forkhead box P2): score 0.30; CTD; 1 papers
